# ABL2

Organism: Homo sapiens
Source: miEAA, miRTarBase mature

microRNAs (104):
hsa-miR-6870-3p, hsa-miR-4755-3p, hsa-miR-8055, hsa-miR-490-3p, hsa-miR-107, hsa-miR-122-3p, hsa-miR-6760-3p, hsa-miR-6843-3p, hsa-miR-5698, hsa-miR-129-5p, hsa-miR-6773-3p, hsa-miR-1976, hsa-miR-4755-5p, hsa-miR-6861-3p, hsa-miR-103a-3p, hsa-miR-6507-5p, hsa-miR-27a-3p, hsa-miR-660-3p, hsa-miR-5693, hsa-miR-6790-3p, hsa-miR-6891-3p, hsa-miR-5196-3p, hsa-miR-3663-5p, hsa-miR-6081, hsa-miR-26a-1-3p,
hsa-miR-6826-3p, hsa-miR-195-5p, hsa-miR-3135b, hsa-miR-6887-3p, hsa-miR-5692b, hsa-miR-4793-5p, hsa-miR-8079, hsa-miR-2276-5p, hsa-miR-6821-3p, hsa-miR-4294, hsa-miR-27b-3p, hsa-miR-1248, hsa-miR-4722-3p, hsa-miR-6747-3p, hsa-miR-20a-5p, hsa-miR-125a-5p, hsa-miR-5006-3p, hsa-miR-4751, hsa-miR-4701-5p, hsa-miR-139-5p, hsa-miR-588, hsa-miR-4446-5p, hsa-miR-548e-5p, hsa-miR-504-3p, hsa-miR-1208,
hsa-miR-16-5p, hsa-miR-6879-3p, hsa-miR-3121-5p, hsa-miR-2861, hsa-miR-570-3p, hsa-miR-188-3p, hsa-miR-6892-3p, hsa-miR-6513-3p, hsa-miR-6829-3p, hsa-miR-500b-3p, hsa-miR-140-3p, hsa-miR-7851-3p, hsa-miR-6838-5p, hsa-miR-6778-3p, hsa-miR-6131, hsa-miR-642a-5p, hsa-miR-5692c, hsa-miR-1304-3p, hsa-miR-4430, hsa-miR-4454, hsa-miR-6499-3p, hsa-miR-3672, hsa-miR-8485, hsa-miR-6864-3p, hsa-miR-526b-5p,
hsa-miR-15a-5p, hsa-miR-6874-5p, hsa-miR-2355-5p, hsa-miR-605-5p, hsa-miR-7849-3p, hsa-miR-6791-3p, hsa-miR-4761-5p, hsa-miR-3908, hsa-miR-92a-3p, hsa-miR-15b-5p, hsa-miR-6848-3p, hsa-miR-649, hsa-miR-4279, hsa-miR-424-5p, hsa-miR-4435, hsa-miR-6795-3p, hsa-miR-122-5p, hsa-miR-1237-3p, hsa-miR-6727-3p, hsa-miR-3652, hsa-miR-3187-3p, hsa-miR-378a-5p, hsa-miR-143-5p, hsa-miR-6072, hsa-miR-1245a,
hsa-miR-939-3p, hsa-miR-6868-3p, hsa-miR-497-5p, hsa-miR-548s
